Organism: Homo sapiens
Source: miEAA, TAM Function precursor

microRNAs (8):
hsa-let-7c hsa-mir-141 hsa-mir-1537 hsa-mir-188 hsa-mir-23a hsa-mir-517a hsa-mir-517c hsa-mir-522

microRNA set: Mesenchymal Stem Cell Proliferation
